# nucleoside diphosphate phosphorylation

Organism: Homo sapiens
Source: Harmonizome dataset GO Biological Process Annotations 2015
Set type: biological process

The process of introducing a phosphate group into a nucleoside diphosphate to produce a nucleoside triphosphate. (Gene Ontology, GO_0006165)

Genes (16):
- AK7 (adenylate kinase 7)
- NME9 (NME/NM23 family member 9)
- RP2 (RP2 activator of ARL3 GTPase)
- NME7 (NME/NM23 family member 7)
- CMPK1 (cytidine/uridine monophosphate kinase 1)
- NME5 (NME/NM23 family member 5)
- AK8 (adenylate kinase 8)
- NME3 (NME/NM23 nucleoside diphosphate kinase 3)
- NME6 (NME/NM23 nucleoside diphosphate kinase 6)
- AK1 (adenylate kinase 1)
- NME1 (NME/NM23 nucleoside diphosphate kinase 1)
- NME8 (NME/NM23 family member 8)
- AK9 (adenylate kinase 9)
- NME4 (NME/NM23 nucleoside diphosphate kinase 4)
- AK5 (adenylate kinase 5)
- CMPK2 (cytidine/uridine monophosphate kinase 2)

Link: http://amigo.geneontology.org/amigo/term/GO:0006165
